# proton-transporting ATPase activity, rotational mechanism

Organism: Escherichia coli K-12
Source: Gene Ontology annotations
Aspect: molecular function
Evidence codes: IBA biological aspect of ancestor; IDA direct assay; IMP mutant phenotype

Enables the transfer of protons from one side of a membrane to the other by a rotational mechanism according to the reaction: ATP + H2O + 4 H+(in) => ADP + phosphate + 5 H+(out).

Genes annotated directly (7):
- atpA (ATP synthase F1 complex subunit alpha): contributes to, IDA PMID:2863270
- atpB (ATP synthase Fo complex subunit a): contributes to, IMP PMID:2863271
- atpD (ATP synthase F1 complex subunit beta): enables, IMP PMID:158358
- atpE (ATP synthase Fo complex subunit c): contributes to, IMP PMID:2863271 | enables, IMP PMID:6460031
- atpF (ATP synthase Fo complex subunit b): contributes to, IMP PMID:2863271; IBA | enables, IMP PMID:6460031
- atpG (ATP synthase F1 complex subunit gamma): enables, IDA PMID:146491
- atpH (ATP synthase F1 complex subunit delta): enables, IMP PMID:6294057

Complexes and other annotated entities (1):
- ATP synthase complex: enables, IMP PMID:6460031

Identifier: GO:0046961
Synonyms: hydrogen ion transporting ATPase activity, rotational mechanism
Parent terms: is a proton transmembrane transporter activity; is a ATPase-coupled monoatomic cation transmembrane transporter activity; is a ATPase activity, coupled to transmembrane movement of ions, rotational mechanism
